Organism: Mus musculus
Source: Mouse Genome Informatics, Mammalian Phenotype annotations of single-gene genotypes

Genes whose perturbation gives this phenotype (8):
- Duoxa2 (dual oxidase maturation factor 2): Duoxa2<tm1b(KOMP)Wtsi>/Duoxa2<tm1b(KOMP)Wtsi>
- Sik3 (SIK family kinase 3): Sik3<tm1a(EUCOMM)Hmgu>/Sik3<tm1a(EUCOMM)Hmgu>
- Cnot4 (CCR4-NOT transcription complex, subunit 4): Cnot4<tm1b(EUCOMM)Wtsi>/Cnot4<+>
- Il18bp (interleukin 18 binding protein): Il18bp<tm1(KOMP)Vlcg>/Il18bp<tm1(KOMP)Vlcg> PMID:28900426
- Gmds (GDP-mannose 4, 6-dehydratase): Gmds<tm1a(KOMP)Wtsi>/Gmds<tm1a(KOMP)Wtsi>
- Arpc1b (actin related protein 2/3 complex, subunit 1B): Arpc1b<tm1a(EUCOMM)Wtsi>/Arpc1b<tm1a(EUCOMM)Wtsi>
- Trappc9 (trafficking protein particle complex 9): Trappc9<tm1a(EUCOMM)Wtsi>/Trappc9<tm1a(EUCOMM)Wtsi>
- Tmem127 (transmembrane protein 127): Tmem127<tm1(KOMP)Wtsi>/Tmem127<tm1(KOMP)Wtsi>

Phenotype: decreased KLRG1-positive NK cell number
decrease in the number of KLRG1 positive NK cells that represent a maturation subset of NK cells and is linked to NK cell proliferation
Identifier: MP:0012768
Synonyms: reduced KLRG1-positive NK cell number
Parent terms: is a decreased NK cell number; is a abnormal KLRG1-positive NK cell number
